Organism: Homo sapiens
Source: Orphanet rare diseases and associated genes

Associated genes (1):
- SLC19A3 (solute carrier family 19 member 3): disease-causing germline mutation(s), PMID:24260777

Disease: Biotin-thiamine-responsive basal ganglia disease
A rare genetic neurological disorder characterized by subacute encephalopathy with confusion, seizures, and movement disorder, often following a history of febrile illness. Imaging may reveal bilateral lesions in the basal ganglia. The disease usually becomes symptomatic in childhood and is life-threatening if left untreated, but symptoms can be reversed and progression prevented by treatment with high doses of biotin and thiamine.
Identifier: ORPHA:65284
Parent terms: is a Disorder of thiamine metabolism and transport; is a Neurometabolic disease
